Organism: Homo sapiens
Source: Harmonizome dataset DisGeNET Gene-Disease Associations
Set type: disease
Association: gene-disease associations curated from genetic association studies
Measurement: genetic association by data aggregation from genome-wide association and other genetic association studies

Genes (84):
- ABO (ABO, alpha 1-3-N-acetylgalactosaminyltransferase and alpha 1-3-galactosyltransferase)
- ACVRL1 (activin A receptor like type 1)
- AGGF1 (angiogenic factor with G-patch and FHA domains 1)
- AKT1 (AKT serine/threonine kinase 1)
- ALB (albumin)
- C4A (complement C4A (Chido/Rodgers blood group))
- CAT (catalase)
- CBS (cystathionine beta-synthase)
- CCL2 (C-C motif chemokine ligand 2)
- CCN2 (cellular communication network factor 2)
- CCR1 (C-C motif chemokine receptor 1)
- CD55 (CD55 molecule (Cromer blood group))
- COX7A2L (cytochrome c oxidase subunit 7A2 like)
- CPB2 (carboxypeptidase B2)
- CRP (C-reactive protein)
- CX3CL1 (C-X3-C motif chemokine ligand 1)
- CX3CR1 (C-X3-C motif chemokine receptor 1)
- DAB2IP (DAB2 interacting protein)
- EDN1 (endothelin 1)
- ENG (endoglin)
- EPO (erythropoietin)
- ERAP1 (endoplasmic reticulum aminopeptidase 1)
- F13A1 (coagulation factor XIII A chain)
- F2 (coagulation factor II, thrombin)
- F5 (coagulation factor V)
- FAS (Fas cell surface death receptor)
- FGA (fibrinogen alpha chain)
- FGB (fibrinogen beta chain)
- FGG (fibrinogen gamma chain)
- FUNDC2 (FUN14 domain containing 2)
- GDF2 (growth differentiation factor 2)
- GNAQ (G protein subunit alpha q)
- HABP2 (hyaluronan binding protein 2)
- HGF (hepatocyte growth factor)
- HLA-B (major histocompatibility complex, class I, B)
- HP (haptoglobin)
- IL10 (interleukin 10)
- IL12A (interleukin 12A)
- IL23R (interleukin 23 receptor)
- JAK2 (Janus kinase 2)
- KCNJ5 (potassium inwardly rectifying channel subfamily J member 5)
- KLKB1 (kallikrein B1)
- KLRC4 (killer cell lectin like receptor C4)
- MEFV (MEFV innate immunity regulator, pyrin)
- MERTK (MER proto-oncogene, tyrosine kinase)
- MMP2 (matrix metallopeptidase 2)
- MMP9 (matrix metallopeptidase 9)
- MPL (MPL proto-oncogene, thrombopoietin receptor)
- MT-CO1 (mitochondrially encoded cytochrome c oxidase I)
- MT-CO2 (mitochondrially encoded cytochrome c oxidase II)
- MT-CO3 (mitochondrially encoded cytochrome c oxidase III)
- MT-ND1 (mitochondrially encoded NADH dehydrogenase 1)
- MT-ND4 (mitochondrially encoded NADH dehydrogenase 4)
- MT-ND5 (mitochondrially encoded NADH dehydrogenase 5)
- MT-ND6 (mitochondrially encoded NADH dehydrogenase 6)
- MTHFR (methylenetetrahydrofolate reductase)
- NOS3 (nitric oxide synthase 3)
- NPPB (natriuretic peptide B)
- P2RY12 (purinergic receptor P2Y12)
- PIGA (phosphatidylinositol glycan anchor biosynthesis class A)
- PLAT (plasminogen activator, tissue type)
- PLAU (plasminogen activator, urokinase)
- PLP1 (proteolipid protein 1)
- PROC (protein C, inactivator of coagulation factors Va and VIIIa)
- PROCR (protein C receptor)
- PROS1 (protein S)
- PTEN (phosphatase and tensin homolog)
- SELENON (selenoprotein N)
- SERPINC1 (serpin family C member 1)
- SERPINF2 (serpin family F member 2)
- SLC44A2 (solute carrier family 44 member 2 (CTL2 blood group))
- SMAD4 (SMAD family member 4)
- STAT4 (signal transducer and activator of transcription 4)
- TBXA2R (thromboxane A2 receptor)
- TBXAS1 (thromboxane A synthase 1)
- TET2 (tet methylcytosine dioxygenase 2)
- THBD (thrombomodulin)
- TLR4 (toll like receptor 4)
- TNNI3 (troponin I3, cardiac type)
- TRIM8 (tripartite motif containing 8)
- TSPAN15 (tetraspanin 15)
- UBAC2 (UBA domain containing 2)
- VCAM1 (vascular cell adhesion molecule 1)
- XDH (xanthine dehydrogenase)

Set: Pulmonary Embolism
An artery disease characterized by a blockage of the main artery of the lung or one of its branches by a substance that has travelled from elsewhere in the body, e.g. a blood clot. (Human Disease Ontology, DOID_9477)
Link: https://www.disgenet.org/browser/0/1/0/C0034065
